Relations of Homo sapiens CLN6 in curated interaction databases, through Pathway Commons

CLN6 interacts with ABCC1 (IntAct) [PMID 30177828]; ALDH3B2 (BioGRID) [PMID 33961781]; AMFR (BioGRID) [PMID 32614325]; AQP3 (BioGRID) [PMID 33961781]; ARL13B (IntAct/BioGRID) [PMID 32296183]; ATG9A (BioGRID) [PMID 34369648]; ATP2A2 (IntAct) [PMID 30177828]; AUP1 (IntAct) [PMID 30177828]; B3GNT3 (BioGRID) [PMID 33961781]; BMI1 (BioGRID) [PMID 24457600]; CCNF (BioGRID) [PMID 36114006]; CD79A (IntAct/BioGRID) [PMID 32296183]; CENPA (BioGRID) [PMID 34079125]; CGRRF1 (BioGRID) [PMID 32614325]; CHP1 (IntAct) [PMID 30177828]; CISD2 (IntAct/BioGRID) [PMID 32296183]; CLDN7 (IntAct/BioGRID) [PMID 32296183]; CLEC10A (IntAct/BioGRID) [PMID 32296183]; CLN5 (BioGRID) [PMID 35921411]; COIL (BioGRID) [PMID 34079125]; CPLX4 (IntAct/BioGRID) [PMID 32296183]; CREB3L1 (IntAct/BioGRID) [PMID 32296183]; CRYAB (BioGRID) [PMID 28476624]; CYBC1 (IntAct/BioGRID) [PMID 32296183]; DDOST (IntAct) [PMID 30177828].
CLN6 interacts with DERL1 (BioGRID) [PMID 18811591]; EBAG9 (IntAct/BioGRID) [PMID 32296183]; EGLN3 (BioGRID) [PMID 26972000]; EPHB2 (IntAct) [PMID 32814053]; ERLIN1 (IntAct) [PMID 30177828]; ERLIN2 (IntAct) [PMID 30177828]; EVI2B (IntAct/BioGRID) [PMID 32296183]; FAM209A (IntAct/BioGRID) [PMID 32296183]; FFAR1 (BioGRID) [PMID 33961781]; FHIP1B (IntAct) [PMID 34882091]; FKBP8 (BioGRID) [PMID 32877691]; FNDC9 (IntAct/BioGRID) [PMID 32296183]; GAA (BioGRID) [PMID 33961781]; GCN1 (IntAct) [PMID 30177828]; GJA8 (IntAct/BioGRID) [PMID 32296183]; GORAB (IntAct/BioGRID) [PMID 32296183]; GPR182 (BioGRID) [PMID 33961781]; GPR45 (BioGRID) [PMID 33961781]; H4C1 (BioGRID) [PMID 30804502]; H4C11 (BioGRID) [PMID 30804502]; H4C12 (BioGRID) [PMID 30804502]; H4C13 (BioGRID) [PMID 30804502]; H4C14 (BioGRID) [PMID 30804502]; H4C15 (BioGRID) [PMID 30804502]; H4C16 (BioGRID) [PMID 30804502].
CLN6 interacts with H4C2 (BioGRID) [PMID 30804502]; H4C3 (BioGRID) [PMID 30804502]; H4C4 (BioGRID) [PMID 30804502]; H4C5 (BioGRID) [PMID 30804502]; H4C6 (BioGRID) [PMID 30804502]; H4C8 (BioGRID) [PMID 30804502]; H4C9 (BioGRID) [PMID 30804502]; HLA-B (BioGRID) [PMID 33961781]; HNRNPH1 (BioGRID) [PMID 26760575]; HSCB (IntAct/BioGRID) [PMID 28380382]; HSPA8 (BioGRID) [PMID 32687490]; ICMT (IntAct) [PMID 30177828]; IFT27 (IntAct) [PMID 27173435]; IL27RA (BioGRID) [PMID 33961781]; ILK (IntAct/BioGRID) [PMID 23455922]; KCTD7 (BioGRID) [PMID 35921411]; KIR2DL3 (IntAct/BioGRID) [PMID 32296183]; KLK15 (BioGRID) [PMID 33961781]; LIME1 (IntAct/BioGRID) [PMID 32296183]; LMNA (BioGRID) [PMID 24623722]; LRRC25 (IntAct/BioGRID) [PMID 32296183]; LRRC59 (BioGRID) [PMID 34079125]; LRRK2 (IntAct) [PMID 31046837]; MAD2L2 (BioGRID) [PMID 29656893]; MAP2K2 (BioGRID) [PMID 33961781].
CLN6 interacts with MARCHF4 (BioGRID) [PMID 32614325]; MARCHF8 (BioGRID) [PMID 32614325]; MFSD4A (BioGRID) [PMID 33961781]; MGARP (BioGRID) [PMID 33961781]; MMGT1 (IntAct) [PMID 30177828]; MPDU1 (IntAct) [PMID 30177828]; MTOR (IntAct) [PMID 30177828]; NAXD (BioGRID) [PMID 33961781]; NCEH1 (BioGRID) [PMID 33961781]; NDUFA13 (IntAct) [PMID 30177828]; NFKB1 (BioGRID) [PMID 27609421]; NR2C2 (BioGRID) [PMID 30463901]; NTRK1 (IntAct/BioGRID) [PMID 35384245]; NTRK3 (IntAct/BioGRID) [PMID 35384245]; OPALIN (BioGRID) [PMID 33961781]; PARP1 (BioGRID) [PMID 35013556]; PCDHB3 (BioGRID) [PMID 33961781]; POMK (IntAct/BioGRID) [PMID 32707033]; PPT1 (BioGRID) [PMID 35921411]; PTPRN (BioGRID) [PMID 27432908]; PTPRO (BioGRID) [PMID 27432908]; RHOJ (BioGRID) [PMID 31871319]; RIC3 (IntAct/BioGRID) [PMID 32296183]; RIGI (BioGRID) [PMID 32513696]; RIPK4 (IntAct/BioGRID) [PMID 26972000].
CLN6 interacts with RNF2 (BioGRID) [PMID 24457600]; RNF5 (IntAct/BioGRID) [PMID 30177828, 32614325]; S1PR4 (BioGRID) [PMID 33961781]; SCAMP3 (IntAct) [PMID 30177828]; SH2D3C (IntAct/BioGRID) [PMID 31980649]; SLC16A1 (IntAct) [PMID 30177828]; SLC22A23 (IntAct/BioGRID) [PMID 32296183]; SLC30A4 (IntAct/BioGRID) [PMID 32296183]; SLC35B2 (IntAct) [PMID 30177828]; SLC7A5 (IntAct) [PMID 30177828]; SMPD4 (IntAct) [PMID 30177828]; SPPL2B (BioGRID) [PMID 33961781]; STT3A (IntAct) [PMID 30177828]; STX1A (IntAct/BioGRID) [PMID 32296183]; SYNE3 (BioGRID) [PMID 34079125]; SYVN1 (BioGRID) [PMID 32614325]; TELO2 (IntAct) [PMID 30177828]; TEX264 (IntAct/BioGRID) [PMID 32296183]; TGOLN2 (BioGRID) [PMID 35696571]; TIPARP (BioGRID) [PMID 35439318]; TM9SF3 (IntAct) [PMID 30177828]; TMEM139 (IntAct/BioGRID) [PMID 32296183]; TMEM237 (IntAct/BioGRID) [PMID 32296183]; TMPRSS2 (IntAct/BioGRID) [PMID 32296183]; TMPRSS4 (BioGRID) [PMID 34709727].
CLN6 interacts with TMPRSS5 (BioGRID) [PMID 33961781]; TNFSF8 (BioGRID) [PMID 33961781]; TPP1 (BioGRID) [PMID 35921411]; TRIM25 (BioGRID) [PMID 29117863]; TYRO3 (IntAct/BioGRID) [PMID 35384245]; VCP (BioGRID) [PMID 18811591]; VIPR1 (BioGRID) [PMID 33961781]; WWP2 (IntAct) [PMID 32814053]; XPO1 (IntAct) [PMID 30177828]; XPO7 (IntAct) [PMID 30177828]; YIF1A (IntAct) [PMID 30177828].